Structure: thyroid gland left lobe
Species: Mus musculus
Database: Alliance of Genome Resources curated wild-type expression
Identifier: EMAPA:18197
Parent terms: part of thyroid gland lobe
Child terms with annotated genes: thyroid gland left lobe colloid-filled follicles (1)
Aspect: anatomical structure

Genes expressed here (2):
- Nkx2-1 (NK2 homeobox 1): (TS24, immunohistochemistry) PMID:21364918; (TS23, immunohistochemistry) PMID:21364918
- Calca (calcitonin/calcitonin-related polypeptide, alpha): (TS26, immunohistochemistry) PMID:26506449

Further genes annotated to more specific terms (1):
Tg
